Organism: Mus musculus
Source: miEAA, miRTarBase mature

microRNAs (8):
- mmu-miR-329-3p
- mmu-miR-338-3p
- mmu-miR-3572-3p
- mmu-miR-362-3p
- mmu-miR-466f-3p
- mmu-miR-466i-3p
- mmu-miR-686
- mmu-miR-697

microRNA set: Spag7
